Organism: Homo sapiens
Source: Harmonizome dataset GO Biological Process Annotations 2015 (part 2 of 2)
Set type: biological process

Genes, continued:
PAOX, PAPOLA, PAPOLB, PAPOLG, PAPSS1, PAPSS2, PARN, PARP1, PARP14, PARP15, PARP2, PARP3, PARP4, PARP9, PARPBP, PARS2, PATL1, PATZ1, PAWR, PAX1, PAX2, PAX3, PAX4, PAX5, PAX6,
PAX7, PAX8, PAX9, PAXBP1, PAXIP1, PAXX, PBRM1, PBX1, PBX2, PBX3, PBX4, PC, PCBD1, PCBD2, PCBP1, PCBP2, PCBP3, PCCA, PCCB, PCF11, PCGF1, PCGF2, PCGF3, PCGF5, PCGF6,
PCK2, PCLAF, PCNA, PCSK1, PCSK1N, PCSK2, PCSK5, PCSK6, PCSK7, PCYT1A, PCYT1B, PDCD11, PDCD7, PDE10A, PDE11A, PDE12, PDE1A, PDE1B, PDE2A, PDE3A, PDE3B, PDE4A, PDE4B, PDE4C, PDE4D,
PDE5A, PDE6A, PDE6B, PDE7A, PDE7B, PDE8A, PDE8B, PDGFB, PDPK1, PDX1, PDXK, PDXP, PDZD11, PEG3, PELO, PELP1, PEMT, PER1, PER2, PER3, PERM1, PES1, PFAS, PGAP1, PGD,
PGLS, PGLYRP2, PGM3, PGR, PHAX, PHB1, PHB2, PHF1, PHF10, PHF11, PHF12, PHF13, PHF19, PHF2, PHF20, PHF21A, PHF3, PHF5A, PHF6, PHF8, PHGDH, PHOSPHO1, PHOX2A, PHOX2B, PHRF1,
PHTF1, PHTF2, PIAS1, PIAS2, PIAS3, PIAS4, PICK1, PIF1, PINX1, PIPOX, PIR, PITX1, PITX2, PITX3, PIWIL1, PIWIL2, PIWIL4, PKLR, PKN1, PKN2, PKNOX1, PLA2G10, PLA2G12A, PLA2G15, PLA2G1B,
PLA2G2A, PLA2G2D, PLA2G2E, PLA2G2F, PLA2G3, PLA2G4A, PLA2G4C, PLA2G4D, PLA2G4E, PLA2G4F, PLA2G5, PLA2G6, PLAAT3, PLAG1, PLAGL1, PLAGL2, PLB1, PLBD1, PLD6, PLRG1, PML, PMM1, PMM2, PMS1, PMS2,
PNKD, PNKP, PNMT, PNN, PNP, PNPLA6, PNPLA8, PNPO, PNPT1, PNRC1, PNRC2, POLA1, POLA2, POLB, POLD1, POLD2, POLD3, POLD4, POLE, POLE2, POLE3, POLE4, POLG, POLG2, POLH,
POLI, POLK, POLL, POLM, POLN, POLQ, POLR1A, POLR1B, POLR1C, POLR1D, POLR1E, POLR1F, POLR1G, POLR1H, POLR2A, POLR2B, POLR2C, POLR2D, POLR2E, POLR2F, POLR2G, POLR2H, POLR2I, POLR2J, POLR2K,
POLR2L, POLR2M, POLR3A, POLR3B, POLR3C, POLR3D, POLR3F, POLR3G, POLR3GL, POLR3H, POLR3K, POLRMT, POM121, POMC, PON1, POP1, POP4, POP5, POP7, POR, POT1, POU1F1, POU2AF1, POU2F1, POU2F2,
POU2F3, POU3F1, POU3F2, POU3F3, POU3F4, POU4F1, POU4F2, POU5F1, POU5F1B, POU5F2, POU6F1, POU6F2, PPA1, PPA2, PPARA, PPARD, PPARG, PPARGC1A, PPARGC1B, PPAT, PPCDC, PPCS, PPIA, PPIE, PPIG,
PPIH, PPIL1, PPIL3, PPM1A, PPOX, PPP1R10, PPP1R13L, PPP1R1B, PPP1R8, PPP1R9B, PPP2CA, PPP2R1A, PPP2R2A, PPP4R2, PPP5C, PPRC1, PPWD1, PQBP1, PRAME, PRDM1, PRDM10, PRDM12, PRDM13, PRDM14, PRDM15,
PRDM16, PRDM2, PRDM4, PRDM5, PRDM6, PRDM8, PRDM9, PREB, PRG3, PRIM1, PRIM2, PRIMPOL, PRKAA1, PRKAA2, PRKAG2, PRKCB, PRKDC, PRKN, PRKRA, PRM1, PRM2, PRMT5, PRMT6, PRMT7, PRODH,
PRORP, PROX1, PROX2, PRP4K, PRPF18, PRPF19, PRPF3, PRPF31, PRPF38A, PRPF38B, PRPF39, PRPF4, PRPF40A, PRPF40B, PRPF6, PRPF8, PRPS1, PRPS1L1, PRPS2, PRPSAP1, PRPSAP2, PRR13, PRTFDC1, PSAT1, PSEN1,
PSEN2, PSIP1, PSMA1, PSMA2, PSMA3, PSMA4, PSMA5, PSMA6, PSMA7, PSMA8, PSMB1, PSMB10, PSMB11, PSMB2, PSMB3, PSMB4, PSMB5, PSMB6, PSMB7, PSMB8, PSMB9, PSMC1, PSMC2, PSMC3, PSMC3IP,
PSMC4, PSMC5, PSMC6, PSMD1, PSMD10, PSMD11, PSMD12, PSMD13, PSMD14, PSMD2, PSMD3, PSMD4, PSMD5, PSMD6, PSMD7, PSMD8, PSMD9, PSME1, PSME2, PSME3, PSME4, PSMF1, PSPC1, PSPH, PSTK,
PTBP1, PTBP3, PTCD1, PTCD2, PTF1A, PTGDR, PTGER3, PTGES3, PTGIS, PTGS2, PTH, PTHLH, PTMA, PTMS, PTOV1, PTPN14, PTS, PTTG1, PUDP, PUF60, PURA, PURB, PUS1, PUS10, PUS3,
PUS7, PUS7L, PUSL1, PWP1, PXDNL, PYCR1, PYM1, QARS, QDPR, QKI, QPRT, QRSL1, QTRT1, QTRT2, RAD1, RAD17, RAD18, RAD21, RAD21L1, RAD23A, RAD23B, RAD50, RAD51, RAD51AP1, RAD51B,
RAD51C, RAD51D, RAD52, RAD54B, RAD54L, RAD9A, RAD9B, RAE1, RAG1, RAG2, RALY, RAMAC, RAMP2, RAN, RANBP2, RARA, RARB, RARG, RARS1, RARS2, RASL11A, RAX, RAX2, RB1, RB1CC1,
RBBP4, RBBP5, RBBP7, RBBP8, RBFA, RBFOX1, RBFOX2, RBFOX3, RBL1, RBL2, RBM10, RBM11, RBM15B, RBM17, RBM20, RBM22, RBM23, RBM25, RBM26, RBM27, RBM28, RBM3, RBM38, RBM39, RBM4,
RBM4B, RBM5, RBM6, RBM8A, RBMS1, RBMS2, RBMX, RBMY1A1, RBMY1B, RBMY1D, RBMY1E, RBPJ, RBPJL, RBPMS, RBX1, RC3H1, RCBTB1, RCL1, RCOR1, RCOR2, RCOR3, RDM1, REC114, REC8, RECQL,
RECQL4, RECQL5, REL, RELA, RELB, REN, REPIN1, RERE, REST, REV1, REV3L, REXO1, REXO2, REXO4, RFC1, RFC2, RFC3, RFC4, RFC5, RFK, RFWD3, RFX1, RFX2, RFX3, RFX4,
RFX5, RFX6, RFX8, RFXANK, RGS12, RHNO1, RHOXF1, RIDA, RING1, RIOX1, RIOX2, RIPPLY1, RIPPLY3, RLF, RLIM, RMI1, RMI2, RNASE1, RNASE11, RNASE2, RNASE3, RNASE4, RNASE6, RNASE7, RNASE8,
RNASEH1, RNASEH2A, RNASEH2B, RNASEH2C, RNASEK, RNASEL, RNASET2, RNF10, RNF111, RNF14, RNF168, RNF180, RNF2, RNF212, RNF4, RNF8, RNGTT, RNH1, RNMT, RNPC3, RNPS1, RO60, RORA, RORC, RP2,
RP9, RPA1, RPA2, RPA3, RPA4, RPAIN, RPAP1, RPAP2, RPE, RPEL1, RPF1, RPF2, RPIA, RPL10, RPL10A, RPL11, RPL12, RPL13, RPL13A, RPL14, RPL15, RPL18, RPL18A, RPL19, RPL21,
RPL22, RPL23, RPL23A, RPL24, RPL26, RPL26L1, RPL27, RPL27A, RPL28, RPL29, RPL3, RPL30, RPL31, RPL32, RPL34, RPL35, RPL35A, RPL36, RPL36A, RPL37, RPL37A, RPL38, RPL39, RPL3L, RPL4,
RPL41, RPL5, RPL6, RPL7, RPL7A, RPL8, RPL9, RPLP0, RPLP1, RPLP2, RPP21, RPP25, RPP30, RPP38, RPP40, RPRD1B, RPS10, RPS11, RPS12, RPS13, RPS14, RPS15, RPS15A, RPS16, RPS17,
RPS18, RPS19, RPS2, RPS20, RPS21, RPS23, RPS24, RPS25, RPS27, RPS27A, RPS27L, RPS28, RPS29, RPS3, RPS3A, RPS4X, RPS4Y1, RPS5, RPS6, RPS7, RPS8, RPS9, RPSA, RPUSD1, RPUSD2,
RPUSD3, RPUSD4, RRAGC, RREB1, RRM1, RRM2, RRM2B, RRN3, RRP1, RRP1B, RRP36, RRP7A, RRP8, RRP9, RSAD1, RSF1, RSRC1, RTCA, RTCB, RTEL1, RTF1, RTRAF, RUNX1, RUNX1T1, RUNX2,
RUNX3, RUVBL1, RUVBL2, RXRA, RXRB, RXRG, RYBP, SAFB, SAFB2, SALL1, SALL2, SALL3, SALL4, SAMD4B, SAMD8, SAMHD1, SAMTOR, SAP130, SAP18, SAP25, SAP30, SAP30BP, SAP30L, SARNP, SARS1,
SARS2, SART1, SART3, SAT1, SAT2, SATB1, SATB2, SBDS, SBNO2, SCAF1, SCAF11, SCAF8, SCAI, SCAND1, SCAND3, SCG5, SCMH1, SCML1, SCML2, SCML4, SCRT1, SCRT2, SCX, SCYL1, SEC11A,
SEC11C, SEC14L2, SEH1L, SEM1, SEPSECS, SERPINE1, SERTAD1, SERTAD2, SERTAD3, SESN2, SET, SETD1A, SETD1B, SETD2, SETD3, SETD7, SETDB1, SETMAR, SETSIP, SETX, SF1, SF3A1, SF3A2, SF3A3, SF3B1,
SF3B2, SF3B3, SF3B4, SF3B5, SF3B6, SFMBT1, SFPQ, SFR1, SFSWAP, SGF29, SGMS1, SGMS2, SHMT1, SHMT2, SHOX, SHPRH, SIM1, SIM2, SIN3A, SIN3B, SIRT1, SIRT2, SIRT7, SIX1, SIX3,
SIX4, SIX5, SKI, SKIC8, SKIL, SKOR1, SKOR2, SLBP, SLC11A2, SLC16A9, SLC17A1, SLC17A3, SLC19A1, SLC19A2, SLC19A3, SLC22A11, SLC22A12, SLC22A4, SLC23A1, SLC23A2, SLC25A10, SLC25A13, SLC25A15, SLC25A16, SLC25A2,
SLC25A21, SLC25A25, SLC25A32, SLC25A33, SLC25A38, SLC25A39, SLC26A1, SLC26A2, SLC27A1, SLC28A1, SLC28A2, SLC29A1, SLC29A2, SLC2A4RG, SLC2A9, SLC30A9, SLC34A1, SLC35A3, SLC35B2, SLC35B3, SLC35D1, SLC44A1, SLC44A2, SLC44A3, SLC44A4,
SLC44A5, SLC46A1, SLC50A1, SLC52A3, SLC5A5, SLC5A6, SLC6A8, SLC7A2, SLIRP, SLTM, SLU7, SLX4, SMAD1, SMAD2, SMAD3, SMAD4, SMAD5, SMAD6, SMAD7, SMAD9, SMARCA1, SMARCA2, SMARCA4, SMARCA5, SMARCAD1,
SMARCAL1, SMARCB1, SMARCC1, SMARCC2, SMARCD2, SMARCD3, SMC1A, SMC2, SMC3, SMC4, SMC5, SMC6, SMG1, SMG5, SMG6, SMG7, SMG8, SMG9, SMNDC1, SMOX, SMPD1, SMPD2, SMPD3, SMPD4, SMPDL3A,
SMPDL3B, SMS, SMUG1, SMURF2, SMYD1, SMYD2, SNAI2, SNAI3, SNAPC1, SNAPC2, SNAPC3, SNAPC4, SNAPC5, SND1, SNF8, SNIP1, SNRNP200, SNRNP25, SNRNP27, SNRNP35, SNRNP40, SNRNP48, SNRNP70, SNRPA, SNRPA1,
SNRPB, SNRPB2, SNRPC, SNRPD1, SNRPD2, SNRPD3, SNRPE, SNRPF, SNRPG, SNRPN, SNU13, SNUPN, SNW1, SOD1, SOD2, SOHLH1, SON, SOX1, SOX10, SOX11, SOX12, SOX13, SOX14, SOX15, SOX17,
SOX18, SOX2, SOX21, SOX3, SOX30, SOX4, SOX5, SOX6, SOX7, SOX8, SOX9, SP1, SP100, SP110, SP2, SP3, SP4, SP5, SP6, SP7, SP8, SP9, SPATA22, SPATA24, SPCS1,
SPCS2, SPCS3, SPDEF, SPEN, SPHAR, SPI1, SPIB, SPIC, SPIDR, SPIN1, SPO11, SPOCD1, SPR, SPRTN, SPTA1, SPTB, SPTLC1, SPTLC2, SPZ1, SQOR, SRA1, SRBD1, SRCAP, SREBF1, SREBF2,
SREK1, SREK1IP1, SRF, SRFBP1, SRM, SRPK1, SRPK2, SRRM1, SRRM2, SRRM4, SRRT, SRSF1, SRSF10, SRSF11, SRSF2, SRSF3, SRSF4, SRSF5, SRSF6, SRSF7, SRSF8, SRSF9, SRY, SS18, SS18L1,
SSB, SSBP1, SSBP3, SSRP1, SSU72, SSX1, SSX3, SSX5, SSX7, ST18, STAT1, STAT2, STAT3, STAT4, STAT5A, STAT5B, STAT6, STN1, STOML2, STRA13, STRA8, STUB1, SUB1, SUCLA2, SUDS3,
SUGP1, SUGP2, SULT1A1, SULT1A2, SULT1B1, SULT1C2, SULT1C4, SULT1E1, SULT2A1, SULT2B1, SULT4A1, SUMO1, SUOX, SUPT16H, SUPT3H, SUPT4H1, SUPT5H, SUPT6H, SUPT7L, SUPV3L1, SURF1, SUV39H1, SUV39H2, SUZ12, SWAP70,
SWI5, SWSAP1, SYCE3, SYCP1, SYF2, SYMPK, SYNCRIP, TAAR1, TADA1, TADA2A, TADA2B, TADA3, TAF1, TAF10, TAF11, TAF12, TAF13, TAF1A, TAF1B, TAF1C, TAF1D, TAF1L, TAF2, TAF3, TAF4,
TAF4B, TAF5, TAF5L, TAF6, TAF6L, TAF7, TAF8, TAF9, TAF9B, TAL1, TAL2, TALDO1, TAOK1, TAOK3, TAPBP, TARBP1, TARBP2, TARDBP, TARS1, TARS2, TARS3, TAT, TATDN1, TATDN2, TATDN3,
TBL1X, TBL1XR1, TBL1Y, TBL3, TBP, TBPL1, TBPL2, TBR1, TBX1, TBX10, TBX15, TBX18, TBX19, TBX2, TBX20, TBX21, TBX22, TBX3, TBX4, TBX5, TBX6, TBXT, TCEA1, TCEA2, TCEA3,
TCEAL1, TCEAL2, TCEAL3, TCEAL4, TCEAL5, TCEAL7, TCEAL8, TCEANC, TCEANC2, TCERG1, TCF12, TCF15, TCF19, TCF20, TCF21, TCF24, TCF25, TCF3, TCF4, TCF7, TCF7L1, TCF7L2, TCFL5, TCIRG1, TCOF1,
TCP10L, TDG, TDO2, TDP1, TDP2, TDRD1, TDRD12, TDRD5, TDRD6, TDRD9, TDRKH, TEAD1, TEAD2, TEAD3, TEAD4, TEF, TEFM, TENM1, TENT2, TENT4A, TENT4B, TEP1, TERF1, TERF2, TERF2IP,
TERT, TET1, TET2, TET3, TEX11, TEX12, TFAM, TFAP2A, TFAP2B, TFAP2C, TFAP2D, TFAP2E, TFAP4, TFB1M, TFB2M, TFCP2, TFCP2L1, TFDP1, TFDP2, TFDP3, TFE3, TFEB, TFEC, TFIP11, TFPT,
TGDS, TGFB1, TGFB1I1, TGIF1, TGIF2LX, TGIF2LY, TGS1, TH, THAP1, THAP11, THAP7, THAP9, THG1L, THOC1, THOC2, THOC3, THOC5, THOC6, THOC7, THOP1, THRA, THRAP3, THRB, THRSP, THTPA,
TICRR, TIMELESS, TINF2, TIPIN, TJP2, TK1, TK2, TKT, TKTL1, TLE1, TLE2, TLE3, TLE4, TLE5, TLX2, TMEM14C, TMEM18, TMF1, TMLHE, TNFAIP1, TNIP2, TNP1, TONSL, TOP1, TOP1MT,
TOP2A, TOP2B, TOP3A, TOP3B, TOPBP1, TOPORS, TOX2, TOX3, TP53, TP53BP1, TP53I3, TP53INP1, TP53INP2, TP53RK, TP63, TP73, TPH1, TPH2, TPI1, TPK1, TPMT, TPO, TPP1, TPR, TPRKB,
TRA2A, TRA2B, TRAF7, TRAPPC2, TRDMT1, TRERF1, TREX1, TREX2, TRH, TRIB3, TRIM22, TRIM24, TRIM27, TRIM28, TRIM29, TRIM33, TRIM37, TRIM71, TRIP11, TRIP12, TRIP13, TRIP4, TRIP6, TRIT1, TRMT1,
TRMT10A, TRMT10C, TRMT11, TRMT13, TRMT1L, TRMT2A, TRMT2B, TRMT44, TRMT5, TRMT6, TRMT61A, TRMT61B, TRMT9B, TRMU, TRNP1, TRNT1, TRPS1, TRPT1, TRRAP, TRUB1, TRUB2, TSC22D1, TSC22D4, TSEN15, TSEN2,
TSEN34, TSEN54, TSHB, TSHZ1, TSHZ2, TSHZ3, TSLIG1, TSN, TSNAX, TSPO, TSPYL2, TSR2, TSR3, TSSK6, TST, TTC5, TTF1, TTF2, TTLL5, TTN, TUT1, TUT4, TUT7, TWIST1, TWIST2,
TWNK, TXK, TXLNG, TXN, TXNIP, TXNL4A, TXNRD1, TYMP, TYMS, TYW1, TYW1B, TYW2, TYW3, TYW5, U2AF1L4, U2AF2, U2SURP, UAP1, UBA52, UBB, UBC, UBE2A, UBE2B, UBE2D1, UBE2D3,
UBE2L3, UBE2N, UBE2NL, UBE2T, UBE2U, UBE2V2, UBE2W, UBL5, UBP1, UBR5, UBTF, UCHL5, UCK1, UCK2, UCKL1, UCN2, UGDH, UGGT1, UGGT2, UGP2, UGT1A1, UGT1A4, UHRF1, UIMC1, UMPS,
UNC13A, UNCX, UNG, UPB1, UPF1, UPF2, UPF3A, UPF3B, UPP1, UPP2, UPRT, UQCRB, UQCRC1, UQCRC2, UQCRH, URAD, URI1, URM1, UROC1, UROD, UROS, USB1, USF1, USF2, USP1,
USP10, USP16, USP21, USP22, USP28, USP3, USP39, USP47, USP49, USP7, USP9X, UTF1, UTP11, UTP14A, UTP14C, UTP15, UTP18, UTP20, UTP23, UTP25, UTP3, UTP4, UTP6, UVRAG, UVSSA,
UXS1, UXT, VARS1, VARS2, VAX1, VAX2, VCP, VDR, VEZF1, VGLL1, VGLL2, VGLL3, VGLL4, VIPAS39, VIRMA, VNN1, VNN2, VOPP1, VPS25, VPS36, VPS72, VPS9D1, VRTN, VSX1, VSX2,
WAC, WARS1, WARS2, WASL, WBP11, WBP4, WDHD1, WDR12, WDR3, WDR33, WDR36, WDR4, WDR46, WDR48, WDR5, WDR55, WDR74, WDR77, WDR83, WRN, WRNIP1, WT1, WTAP, WTIP, WWC1,
WWTR1, XAB2, XBP1, XDH, XPA, XPC, XPNPEP1, XRCC1, XRCC2, XRCC3, XRCC4, XRCC5, XRCC6, XRN1, XRN2, YAF2, YAP1, YARS1, YARS2, YBEY, YBX1, YBX2, YBX3, YEATS4, YLPM1,
YTHDC2, YY1, YY1AP1, YY2, ZBED6, ZBTB1, ZBTB10, ZBTB11, ZBTB12, ZBTB14, ZBTB16, ZBTB17, ZBTB18, ZBTB2, ZBTB20, ZBTB21, ZBTB22, ZBTB24, ZBTB25, ZBTB26, ZBTB3, ZBTB32, ZBTB33, ZBTB34, ZBTB35,
ZBTB37, ZBTB38, ZBTB39, ZBTB4, ZBTB40, ZBTB41, ZBTB42, ZBTB43, ZBTB44, ZBTB45, ZBTB46, ZBTB47, ZBTB48, ZBTB49, ZBTB5, ZBTB6, ZBTB7A, ZBTB7B, ZBTB8A, ZBTB8B, ZBTB9, ZC3H12A, ZC3H12B, ZC3H12C, ZC3H12D,
ZC3H3, ZC3H8, ZCCHC12, ZCCHC8, ZCRB1, ZEB1, ZEB2, ZFAT, ZFC3H1, ZFHX2, ZFHX3, ZFHX4, ZFP1, ZFP14, ZFP2, ZFP28, ZFP3, ZFP30, ZFP36, ZFP36L1, ZFP36L2, ZFP37, ZFP41, ZFP42, ZFP57,
ZFP62, ZFP64, ZFP69, ZFP69B, ZFP82, ZFP90, ZFP92, ZFPM1, ZFPM2, ZFX, ZFY, ZFYVE26, ZGLP1, ZGPAT, ZHX1, ZHX2, ZHX3, ZIC1, ZIC2, ZIC3, ZIK1, ZIM2, ZIM3, ZKSCAN1, ZKSCAN2,
ZKSCAN3, ZKSCAN4, ZKSCAN5, ZKSCAN7, ZKSCAN8, ZMAT5, ZMIZ1, ZMIZ2, ZMYM2, ZMYND11, ZMYND15, ZNF10, ZNF100, ZNF101, ZNF107, ZNF112, ZNF114, ZNF117, ZNF12, ZNF121, ZNF124, ZNF132, ZNF133, ZNF134, ZNF135,
ZNF136, ZNF138, ZNF14, ZNF140, ZNF141, ZNF142, ZNF143, ZNF148, ZNF154, ZNF155, ZNF157, ZNF16, ZNF160, ZNF165, ZNF169, ZNF17, ZNF174, ZNF175, ZNF18, ZNF180, ZNF181, ZNF182, ZNF184, ZNF189, ZNF19,
ZNF195, ZNF197, ZNF2, ZNF20, ZNF200, ZNF202, ZNF205, ZNF208, ZNF211, ZNF212, ZNF213, ZNF214, ZNF215, ZNF217, ZNF219, ZNF22, ZNF221, ZNF222, ZNF223, ZNF224, ZNF225, ZNF226, ZNF227, ZNF229, ZNF23,
ZNF230, ZNF232, ZNF233, ZNF234, ZNF235, ZNF236, ZNF239, ZNF24, ZNF248, ZNF25, ZNF250, ZNF251, ZNF253, ZNF254, ZNF256, ZNF257, ZNF26, ZNF260, ZNF263, ZNF264, ZNF266, ZNF267, ZNF268, ZNF273, ZNF274,
ZNF275, ZNF276, ZNF277, ZNF28, ZNF280A, ZNF280B, ZNF280C, ZNF280D, ZNF281, ZNF282, ZNF283, ZNF284, ZNF285, ZNF286A, ZNF286B, ZNF287, ZNF292, ZNF296, ZNF3, ZNF30, ZNF300, ZNF302, ZNF304, ZNF311, ZNF316,
ZNF317, ZNF318, ZNF319, ZNF32, ZNF320, ZNF322, ZNF324, ZNF324B, ZNF326, ZNF329, ZNF331, ZNF333, ZNF334, ZNF335, ZNF337, ZNF33A, ZNF33B, ZNF34, ZNF341, ZNF343, ZNF345, ZNF347, ZNF35, ZNF350, ZNF354A,
ZNF354B, ZNF354C, ZNF358, ZNF362, ZNF366, ZNF367, ZNF37A, ZNF382, ZNF383, ZNF384, ZNF385A, ZNF391, ZNF394, ZNF395, ZNF396, ZNF397, ZNF398, ZNF404, ZNF407, ZNF408, ZNF41, ZNF410, ZNF414, ZNF415, ZNF416,
ZNF417, ZNF418, ZNF419, ZNF420, ZNF423, ZNF425, ZNF426, ZNF429, ZNF43, ZNF430, ZNF431, ZNF432, ZNF433, ZNF436, ZNF438, ZNF439, ZNF44, ZNF440, ZNF441, ZNF442, ZNF443, ZNF444, ZNF445, ZNF446, ZNF449,
ZNF45, ZNF451, ZNF454, ZNF460, ZNF461, ZNF462, ZNF467, ZNF468, ZNF469, ZNF470, ZNF471, ZNF473, ZNF479, ZNF48, ZNF480, ZNF483, ZNF484, ZNF485, ZNF486, ZNF488, ZNF490, ZNF491, ZNF492, ZNF493, ZNF496,
ZNF497, ZNF500, ZNF501, ZNF502, ZNF503, ZNF506, ZNF507, ZNF510, ZNF511, ZNF512, ZNF512B, ZNF513, ZNF514, ZNF516, ZNF517, ZNF518A, ZNF518B, ZNF519, ZNF521, ZNF524, ZNF526, ZNF527, ZNF528, ZNF529, ZNF530,
ZNF532, ZNF534, ZNF536, ZNF540, ZNF541, ZNF543, ZNF544, ZNF546, ZNF547, ZNF548, ZNF549, ZNF550, ZNF551, ZNF552, ZNF554, ZNF555, ZNF556, ZNF557, ZNF558, ZNF559, ZNF560, ZNF561, ZNF562, ZNF563, ZNF564,
ZNF565, ZNF566, ZNF567, ZNF568, ZNF569, ZNF57, ZNF570, ZNF571, ZNF572, ZNF573, ZNF574, ZNF575, ZNF576, ZNF577, ZNF578, ZNF579, ZNF580, ZNF581, ZNF582, ZNF583, ZNF584, ZNF585A, ZNF585B, ZNF586, ZNF587,
ZNF592, ZNF593, ZNF594, ZNF596, ZNF597, ZNF599, ZNF600, ZNF605, ZNF606, ZNF607, ZNF610, ZNF611, ZNF613, ZNF614, ZNF615, ZNF616, ZNF618, ZNF619, ZNF620, ZNF621, ZNF623, ZNF624, ZNF625, ZNF626, ZNF627,
ZNF628, ZNF629, ZNF630, ZNF638, ZNF639, ZNF641, ZNF644, ZNF646, ZNF648, ZNF649, ZNF652, ZNF653, ZNF654, ZNF655, ZNF658, ZNF660, ZNF662, ZNF664, ZNF665, ZNF667, ZNF668, ZNF669, ZNF670, ZNF671, ZNF672,
ZNF674, ZNF675, ZNF676, ZNF677, ZNF679, ZNF680, ZNF681, ZNF682, ZNF683, ZNF684, ZNF687, ZNF688, ZNF689, ZNF69, ZNF692, ZNF696, ZNF697, ZNF699, ZNF7, ZNF70, ZNF700, ZNF701, ZNF703, ZNF705A, ZNF705D,
ZNF705G, ZNF707, ZNF708, ZNF709, ZNF71, ZNF710, ZNF711, ZNF713, ZNF714, ZNF716, ZNF718, ZNF721, ZNF726, ZNF727, ZNF729, ZNF730, ZNF732, ZNF735, ZNF736, ZNF737, ZNF74, ZNF740, ZNF746, ZNF749, ZNF750,
ZNF75A, ZNF75D, ZNF76, ZNF761, ZNF763, ZNF764, ZNF765, ZNF766, ZNF768, ZNF77, ZNF770, ZNF771, ZNF772, ZNF773, ZNF774, ZNF775, ZNF776, ZNF777, ZNF778, ZNF780A, ZNF780B, ZNF781, ZNF782, ZNF784, ZNF785,
ZNF786, ZNF787, ZNF789, ZNF79, ZNF790, ZNF791, ZNF792, ZNF793, ZNF799, ZNF8, ZNF80, ZNF800, ZNF805, ZNF808, ZNF81, ZNF812P, ZNF813, ZNF816, ZNF821, ZNF823, ZNF827, ZNF829, ZNF83, ZNF830, ZNF835,
ZNF836, ZNF837, ZNF84, ZNF841, ZNF844, ZNF845, ZNF846, ZNF85, ZNF850, ZNF860, ZNF862, ZNF865, ZNF875, ZNF878, ZNF879, ZNF883, ZNF891, ZNF90, ZNF91, ZNF92, ZNF93, ZNF98, ZNF99, ZPR1, ZRANB2,
ZRANB3, ZRSR2, ZSCAN1, ZSCAN10, ZSCAN16, ZSCAN18, ZSCAN2, ZSCAN20, ZSCAN21, ZSCAN22, ZSCAN23, ZSCAN25, ZSCAN26, ZSCAN29, ZSCAN30, ZSCAN31, ZSCAN32, ZSCAN4, ZSCAN5A, ZSCAN5B, ZSCAN9, ZSWIM7, ZXDA, ZXDB, ZXDC,
ZZZ3

Gene list: cellular nitrogen compound metabolic process
The chemical reactions and pathways involving various organic and inorganic nitrogenous compounds, as carried out by individual cells. (Gene Ontology, GO_0034641)
Link: http://amigo.geneontology.org/amigo/term/GO:0034641
